Organism: Homo sapiens
Source: Enrichr library DisGeNET
Set type: genes associated with a disease
Resource: https://www.disgenet.org

Genes (369):
ATP13A2, FADS1, CTNNBL1, CDH7, SCAND1, KLF13, GMDS, SLC35D2, SMG6, MTCH2, DCST2, CDH12, COL4A4, CRTC1, CRY2, FLJ33534, RASA2, UNC79, EFEMP1, GAB2, MTIF3, FOXO3, COL6A5, TGFB2, SH2B1,
MRAS, ZNF133, TCF7L2, HS6ST3, LIN28B, SFXN2, LINC00907, TNNI3K, CTNNA2, GNA12, SWI5, RAI1, DNMT3A, NAV1, PSME4, CERT1, SEMA6D, NRXN3, HOXA11, CCNJL, NCAM1, KCNJ11, TBX15, EHBP1, GLIS3,
LINGO2, MTMR11, NCOA6, FNDC3B, FTO, ROR2, NPC1, SUGP1, B4GALNT3, STK33, LOXL1, OR5V1, ARAP1, PDZRN4, BLTP3A, LINC02465, DDX42, CCDC171, FAM185BP, CMIP, BDNF-AS, CABLES1, ADCY3, IPO9-AS1, CLVS1,
RFX7, RREB1, MAP2K5, LMNTD1, MACROD2, GBE1, ZSWIM6, GDF5, TOMM40, RBFOX3, CADM2-AS2, DDC, SULF1, AGBL4, GRID1, AXIN1, ATP2B1, RPS10-NUDT3, DNAJB4, KCNK3, PLUT, ANKS6, SEMA4D, EYS, FAM13A,
MIR3936HG, LINC01122, ADCY9, SGCZ, PEMT, PGPEP1, JADE2, SEMA5B, ILRUN, CRYZL2P-SEC16B, KCTD19, TUFM, MAGI2, HOXC4, INTS7, FLT3, HNF1B, CRB1, GRM8, TOP2A, AFG2A, MEF2C-AS2, ITGB8, GPR101, DPYSL5,
ITPK1, HOXC5, DNM3, ATAD5, MTNR1B, FHIT, ADAMTS17, ADAMTSL3, ANAPC13, ACAP2, TAF4B, ITIH3, USP37, SERPINH1, FIGN, TNRC6B, PDGFC, DCC, ELAVL4, SLC22A3, GRB10, KAT8, CPEB4, PRKN, ZNF536,
GNB1, FPGT-TNNI3K, FAF1, MDC1, ADAMTS7, SMAD6, RBBP6, TRAF3, COBLL1, VPS53, DOT1L, SLC2A2, CADM2, DMXL2, SLBP, GIPR, INO80E, NADK, HERC4, CELF1, ZC3H4, ARL15, LINC01720, HOXC12, TRIM42,
TRIM66, BCL2, LMX1B, CHD1-DT, SLC24A5, SYN2, CPNE4, AKAP6, CEP295, PATJ, VGLL4, CORO7, HIVEP1, WNK1, GGNBP2, BTBD7, BMP6, DIS3L2, CORO7-PAM16, SUZ12, HMGA2, ETV5, FBXL17, MMS22L, AUTS2,
MAML3, NT5C2, ZBTB38, BORCS7, LIPC, SEC16B, GCKR, BAZ1B, FGF2, LHCGR, AHNAK, RBFOX1, ATP2A1, RPTOR, DNAH11, SIK3, RGS17, PACSIN1, CADM1, NEK4, COL24A1, ADAMTS9-AS2, CLIP1, GCK, VPS13C,
SCARB2, TFAP2B, RSPO3, MC4R, ITIH4, NMU, KLHL32, ALPK1, JAZF1, POC5, ACAN, VIRMA, HHIP, ITGB6, SRPK2, DOCK1, LRP1B, ZNRF3, G6PC2, ABLIM3, HIP1, SINHCAF, GON4L, GPR61, SNX29,
ZNF101, DMD, NTRK2, TAF4, AGBL1, POLK, RFT1, CDK6, NPAS3, DNAH10, PLCG1, CCDC91, ALOX12P2, SREBF2, PRMT7, EFR3B, TAFA2, SLC22A4, STON1-GTF2A1L, BRINP3, EYA2, PCSK5, CDKAL1, MRPL33, MIR9-2HG,
NRXN2, MADD, PBRM1, CASC20, HSD17B12, ZCCHC8, IL22RA2, L3MBTL3, ZFAT, AKAP19, CACNB2, ALDH2, RYBP, KNTC1, LRGUK, STON1, KLC1, ZNF423, IL13RA1, SUFU, KCNH5, ADH1B, KCNQ1, TTLL8, PPP2R3A,
PDXDC1, STK39, ADGRG6, ZNF512, ANKS1A, MAP3K12, ZNF678, SKAP1, COL25A1, COMT, PPARG, HECTD4, C5orf67, PROX1-AS1, ADCY5, KCNG3, OSBPL11, ZFHX3, FNBP4, CNBD2, CRADD, BPTF, MYO1F, REEP3, NUDT3,
HMGXB4, STAG1, FREM1, INSR, LTBP1, TCF12, CCK, QPCTL, SNX10, IGF2BP2, NRXN1, ADARB1, TMEM161B-DT, LPIN2, CALCR, DENND1A, PLAG1, ATP10A, KDM4C, CD19, LMOD1, BDNF, TSEN15, PROX1, BORCS7-ASMT,
LCORL, SLC30A3, SPATA33, GNAT2, AMZ1, RABEP1, NT5DC2, PTCH1, MACROD1, RAB27B, PRRX1, ZNF169, SLC39A8, FER, CCDC92, MOV10, PEPD, NTNG1, NID2

Set: Body mass index
